Organism: Caenorhabditis elegans
Source: WormBase phenotype annotations

Genes whose perturbation gives this phenotype (205):
- lig-4: (allele) WBPaper00043908
- lev-8: (allele) WBPaper00043908
- egl-8: (allele) WBPaper00043908
- unc-101: (allele) WBPaper00043908
- gpa-7: (allele) WBPaper00043908
- unc-18: (allele) WBPaper00043908
- unc-55: (allele) WBPaper00043908
- cat-2: (allele) WBPaper00043908
- sup-9 (Two pore potassium channel protein sup-9): (allele) WBPaper00043908
- syg-2: (allele) WBPaper00043908
- ocrl-1: (allele) WBPaper00043908
- gpa-15 (Guanine nucleotide-binding protein alpha-15 subunit): (allele) WBPaper00043908
- C29E6.8: (allele) WBPaper00043908
- egl-42: (allele) WBPaper00043908
- dop-3: (allele) WBPaper00043908
- flp-13: (allele) WBPaper00043908
- unc-116 (Kinesin heavy chain): (allele) WBPaper00043908
- unc-103: (allele) WBPaper00043908
- ser-1: (allele) WBPaper00043908
- bas-1: (allele) WBPaper00043908
- 21ur-7268: (allele) WBPaper00043908
- flp-6: (allele) WBPaper00043908
- egl-2: (allele) WBPaper00043908
- unc-14: (allele) WBPaper00043908
- lon-2: (allele) WBPaper00043908
- dat-1: (allele) WBPaper00043908
- F55A8.7: (allele) WBPaper00043908
- egg-5 (Inactive protein-tyrosine phosphatase egg-5): (allele) WBPaper00043908
- egl-20: (allele) WBPaper00043908
- nlp-14: (allele) WBPaper00043908
- C27H5.10: (allele) WBPaper00043908
- unc-2: (allele) WBPaper00043908
- 21ur-2262: (allele) WBPaper00043908
- nlp-12: (allele) WBPaper00043908
- egl-14: (allele) WBPaper00043908
- flp-19: (allele) WBPaper00043908
- unc-40: (allele) WBPaper00043908
- unc-7 (Innexin;Innexin unc-7): (allele) WBPaper00043908
- dop-4: (allele) WBPaper00043908
- T01B6.1: (allele) WBPaper00043908
- flp-9: (allele) WBPaper00043908
- mod-5 (Transporter): (allele) WBPaper00043908
- unc-16: (allele) WBPaper00043908
- unc-32: (allele) WBPaper00043908
- mec-10 (Degenerin mec-10): (allele) WBPaper00043908
- ins-18: (allele) WBPaper00043908
- mod-1: (allele) WBPaper00043908
- gon-2: (allele) WBPaper00043908
- ins-15: (allele) WBPaper00043908
- ins-35: (allele) WBPaper00043908
- tph-1 (Biopterin-dependent aromatic amino acid hydroxylase family profile domain-containing protein): (allele) WBPaper00043908
- tom-1: (allele) WBPaper00043908
- ser-2: (allele) WBPaper00043908
- flp-20: (allele) WBPaper00043908
- egl-27: (allele) WBPaper00043908
- egl-49: (allele) WBPaper00043908
- ins-2: (allele) WBPaper00043908
- unc-104: (allele) WBPaper00043908
- T14B1.1: (allele) WBPaper00043908
- nlp-3: (allele) WBPaper00043908
- del-1 (Amiloride-sensitive sodium channel subunit alpha;Degenerin del-1): (allele) WBPaper00043908
- pkc-1 (Protein kinase C;Protein kinase C-like 1B): (allele) WBPaper00043908
- unc-8: (allele) WBPaper00043908
- egl-23: (allele) WBPaper00043908
- acr-15: (allele) WBPaper00043908
- C02D4.9: (allele) WBPaper00043908
- gpa-17: (allele) WBPaper00043908
- ins-30: (allele) WBPaper00043908
- egl-30: (allele) WBPaper00043908
- npr-4: (allele) WBPaper00043908
- del-4 (Amiloride-sensitive sodium channel): (allele) WBPaper00043908
- trp-1: (allele) WBPaper00043908
- gly-2: (allele) WBPaper00043908
- gpa-2: (allele) WBPaper00043908
- nlp-1: (allele) WBPaper00043908
- npr-1: (allele) WBPaper00043908
- acr-18: (allele) WBPaper00043908
- ins-3: (allele) WBPaper00043908
- acd-5: (allele) WBPaper00043908
- nlp-17: (allele) WBPaper00043908
- del-9: (allele) WBPaper00043908
- unc-37 (Transcription factor unc-37): (allele) WBPaper00043908
- egl-19: (allele) WBPaper00043908
- unc-1: (allele) WBPaper00043908
- F53F10.9: (allele) WBPaper00043908
- egl-15: (allele) WBPaper00043908
- M01A10.7: (allele) WBPaper00043908
- flp-18: (allele) WBPaper00043908
- goa-1: (allele) WBPaper00043908
- nlp-20: (allele) WBPaper00043908
- acc-4: (allele) WBPaper00043908
- snf-6: (allele) WBPaper00043908
- unc-122: (allele) WBPaper00043908
- scc-2: (allele) WBPaper00043908
- ins-28: (allele) WBPaper00043908
- egl-28: (allele) WBPaper00043908
- T10A3.5 (ncRNA): (allele) WBPaper00043908
- egl-9: (allele) WBPaper00043908
- dop-1: (allele) WBPaper00043908
- unc-76: (allele) WBPaper00043908
- unc-98 (Zinc finger protein unc-98): (allele) WBPaper00043908
- 21ur-5158: (allele) WBPaper00043908
- egl-7: (allele) WBPaper00043908
- unc-34: (allele) WBPaper00043908
- npr-3: (allele) WBPaper00043908
- egl-50: (allele) WBPaper00043908
- 21ur-14100: (allele) WBPaper00043908
- unc-79: (allele) WBPaper00043908
- sma-3: (allele) WBPaper00043908
- snf-7: (allele) WBPaper00043908
- ins-25: (allele) WBPaper00043908
- unc-77 (Sodium leak channel NALCN): (allele) WBPaper00043908
- ZK1290.18: (allele) WBPaper00043908
- unc-89: (allele) WBPaper00043908
- 21ur-11728: (allele) WBPaper00043908
- egl-4: (allele) WBPaper00043908
- 21ur-4260: (allele) WBPaper00043908
- egl-11: (allele) WBPaper00043908
- delm-2: (allele) WBPaper00043908
- tyra-2: (allele) WBPaper00043908
- nlp-8: (allele) WBPaper00043908
- egl-17 (uncharacterized protein): (allele) WBPaper00043908
- pdl-1: (allele) WBPaper00043908
- unc-4: (allele) WBPaper00043908
- lin-39: (allele) WBPaper00043908
- gpa-10: (allele) WBPaper00043908
- unc-75: (allele) WBPaper00043908
- lev-1: (allele) WBPaper00043908
- npr-20: (allele) WBPaper00043908
- npr-10: (allele) WBPaper00043908
- unc-68: (allele) WBPaper00043908
- ric-19: (allele) WBPaper00043908
- unc-108: (allele) WBPaper00043908
- 21ur-4646: (allele) WBPaper00043908
- asic-2: (allele) WBPaper00043908
- C27H5.9: (allele) WBPaper00043908
- unc-105: (allele) WBPaper00043908
- C38D9.2: (allele) WBPaper00043908
- unc-30: (allele) WBPaper00043908
- trpa-1: (allele) WBPaper00043908
- trp-2: (allele) WBPaper00043908
- T10A3.2: (allele) WBPaper00043908
- trpl-5: (allele) WBPaper00043908
- ZK1010.t1: (allele) WBPaper00043908
- egl-10: (allele) WBPaper00043908
- unc-69: (allele) WBPaper00043908
- rab-3 (Ras-related protein Rab-3): (allele) WBPaper00043908
- vab-7: (allele) WBPaper00043908
- egl-36: (allele) WBPaper00043908
- egl-21: (allele) WBPaper00043908
- nlp-2: (allele) WBPaper00043908
- 21ur-8078: (allele) WBPaper00043908
- unc-60: (allele) WBPaper00043908
- C25D7.19: (allele) WBPaper00043908
- ins-27: (allele) WBPaper00043908
- 21ur-14233 (ncRNA): (allele) WBPaper00043908
- unc-10: (allele) WBPaper00043908
- dpy-20: (allele) WBPaper00043908
- sma-2: (allele) WBPaper00043908
- egas-3: (allele) WBPaper00043908
- egl-46: (allele) WBPaper00043908
- apb-1: (allele) WBPaper00043908
- ser-6: (allele) WBPaper00043908
- tdc-1: (allele) WBPaper00043908
- basl-1: (allele) WBPaper00043908
- sem-4: (allele) WBPaper00043908
- egl-40: (allele) WBPaper00043908
- snf-5 (Sodium-dependent transporter snf-5): (allele) WBPaper00043908
- ins-11: (allele) WBPaper00043908
- pmk-1 (Mitogen-activated protein kinase pmk-1): (allele) WBPaper00043908
- C01G10.20: (allele) WBPaper00043908
- unc-63: (allele) WBPaper00043908
- nca-2: (allele) WBPaper00043908
- asic-1: (allele) WBPaper00043908
- snf-11: (allele) WBPaper00043908
- unc-26: (allele) WBPaper00043908
- unc-80: (allele) WBPaper00043908
- flp-12: (allele) WBPaper00043908
- egas-2: (allele) WBPaper00043908
- unc-127: (allele) WBPaper00043908
- unc-38: (allele) WBPaper00043908
- unc-3: (allele) WBPaper00043908
- syg-1: (allele) WBPaper00043908
- egl-1: (allele) WBPaper00043908
- flr-1: (allele) WBPaper00043908
- daf-7: (allele) WBPaper00043908
- npr-7: (allele) WBPaper00043908
- flp-17: (allele) WBPaper00043908
- egl-18: (allele) WBPaper00043908
- unc-31: (allele) WBPaper00043908
- unc-42 (Homeobox protein unc-42): (allele) WBPaper00043908
- trpa-2: (allele) WBPaper00043908
- dnc-1: (allele) WBPaper00043908
- egl-47: (allele) WBPaper00043908
- mir-124: (allele) WBPaper00043908
- ocr-4: (allele) WBPaper00043908
- acr-19: (allele) WBPaper00043908
- egl-6: (allele) WBPaper00043908
- acr-23: (allele) WBPaper00043908
- unc-9: (allele) WBPaper00043908
- eat-16: (allele) WBPaper00043908
- unc-118: (allele) WBPaper00043908
- unc-86: (allele) WBPaper00043908
- acr-10: (allele) WBPaper00043908
- ins-4: (allele) WBPaper00043908

Further genes annotated to more specific terms (105):
- 21ur-13027 (ncRNA)
- acd-2 (DEgenerin Like)
- acr-11 (AcetylCholine Receptor)
- acr-14 (AcetylCholine Receptor)
- acr-2 (Acetylcholine receptor subunit beta-type acr-2)
- acr-21 (AcetylCholine Receptor)
- acr-3 (Acetylcholine receptor subunit beta-type acr-3)
- acr-6 (AcetylCholine Receptor)
- acr-7 (Acetylcholine receptor subunit alpha-type acr-7)
- acr-9 (AcetylCholine Receptor)
- C15C8.6 (Serpentine Receptor, class Z)
- C15C8.8 (uncharacterized protein)
- cat-4 (GTP cyclohydrolase 1)
- ckr-1 (G-protein coupled receptors family 1 profile domain-containing protein)
- daf-3 (Smad protein daf-3)
- daf-5 (Ski protein homolog)
- del-7 (Acid-sensing ion channel 1-like)
- delm-1 (DEgenerin Linked to Mechanosensation)
- dop-2 (Dopamine receptor 2)
- egl-12
- egl-13 (HMG box domain-containing protein;Transcription factor egl-13)
- egl-24
- egl-31
- egl-32
- egl-33
- egl-37
- egl-44 (TEA domain-containing protein;Transcription enhancer factor-like protein egl-44)
- egl-5 (Homeobox protein egl-5)
- ets-10 (ETS class transcription factor)
- F54E4.4 (ShKT domain-containing protein)
- flp-1 (SQPNFLRF-amide)
- flp-10 (FMRF-Like Peptide)
- flp-11 (SPLDEEDFAPESPLQ-amide)
- flp-16 (GQTFVRF-amide)
- flp-21 (GLGPRPLRF-amide)
- flp-25 (FMRF-Like Peptide)
- flp-28 (FMRF-Like Peptide)
- flp-3 (TPLGTMRF-amide)
- flp-33 (FMRF-Like Peptide)
- flp-7 (TPMQRSSMVRF-amide 2)
- gar-2 (G-protein coupled receptors family 1 profile domain-containing protein;Muscarinic acetylcholine receptor gar-2)
- gar-3 (Muscarinic acetylcholine receptor gar-3)
- gpa-1 (Guanine nucleotide-binding protein alpha-1 subunit)
- gpa-11 (Guanine nucleotide-binding protein alpha-11 subunit)
- gpa-12 (Guanine nucleotide-binding protein alpha-12 subunit)
- gpa-13 (Guanine nucleotide-binding protein alpha-13 subunit)
- gpa-14 (Guanine nucleotide-binding protein alpha-14 subunit)
- gpa-16 (Guanine nucleotide-binding protein alpha-16 subunit)
- gpa-3 (Guanine nucleotide-binding protein alpha-3 subunit)
- gpa-4 (Guanine nucleotide-binding protein alpha-4 subunit)
- gpa-5 (Guanine nucleotide-binding protein alpha-5 subunit)
- gpa-6 (Guanine nucleotide-binding protein alpha-6 subunit)
- gpa-8 (Guanine nucleotide-binding protein alpha-8 subunit)
- gpa-9 (Guanine nucleotide-binding protein alpha-9 subunit)
- gpb-2 (Guanine nucleotide-binding protein subunit beta-2)
- gpc-1 (Guanine nucleotide-binding protein subunit gamma)
- hcf-1 (Host cell factor homolog hcf-1)
- ins-16 (INSulin related)
- ins-22 (putative insulin-like peptide alpha-type 2)
- ins-31 (INSulin related)
- jnk-1 (Stress-activated protein kinase jnk-1)
- K11G12.9 (ncRNA)
- lov-1 (Location of vulva defective 1)
- nhr-95 (Nuclear Hormone Receptor family)
- nlp-15 (Neuropeptide-Like Protein)
- nlp-18 (Neuropeptide-Like Protein)
- npr-11 (Putative neuropeptide Y receptor 11)
- npr-12 (G-protein coupled receptors family 1 profile domain-containing protein)
- npr-13 (G-protein coupled receptors family 1 profile domain-containing protein;G_PROTEIN_RECEP_F1_2 domain-containing protein)
- npr-2 (G-protein coupled receptors family 1 profile domain-containing protein)
- npr-5 (G-protein coupled receptors family 1 profile domain-containing protein)
- npr-8 (G-protein coupled receptors family 1 profile domain-containing protein;putative G-protein coupled receptor npr-8)
- npr-9 (Galanin-like G-protein coupled receptor npr-9)
- ocr-3 (Ion transport domain-containing protein)
- octr-1 (G-protein coupled receptors family 1 profile domain-containing protein)
- odr-3 (Guanine nucleotide-binding protein alpha-17 subunit)
- osm-9 (Ion transport domain-containing protein)
- ser-4 (G-protein coupled receptors family 1 profile domain-containing protein)
- ser-5 (G-protein coupled receptors family 1 profile domain-containing protein)
- ser-7 (G-protein coupled receptors family 1 profile domain-containing protein)
- slo-1 (BK channel;Calcium-activated potassium channel slo-1)
- snf-1 (Sodium: Neurotransmitter symporter Family)
- snf-10 (Transporter)
- snf-2 (Transporter)
- snf-4 (pseudo)
- snf-8 (pseudo)
- snf-9 (Sodium-dependent nutrient amino acid transporter 1)
- sng-1 (Synaptogyrin homolog 1)
- srp-8 (Serpin domain-containing protein)
- T19A6.1 (PQ-loop repeat-containing protein 1)
- T19C4.12 (ncRNA)
- T19C4.17 (ncRNA)
- T19C4.19 (ncRNA)
- T19C4.5 (GLOBIN domain-containing protein)
- T19C4.t1 (tRNA-Leu)
- tbh-1 (Tyramine beta-hydroxylase)
- trp-4 (Ion transport domain-containing protein)
- trpl-2 (Ion_trans domain-containing protein)
- tyra-3 (G-protein coupled receptors family 1 profile domain-containing protein)
- unc-115 (Actin-binding lim zn-finger protein limatin involved in axon guidance)
- unc-29 (Acetylcholine receptor subunit beta-type unc-29)
- unc-44 (AO66 ankyrin;Ankyrin-2;Trans-sialidase;UNC-44;ZU5 domain-containing protein)
- W07E11.1 (glutamate synthase (NADH))
- Y39B6A.87
- zyg-9 (Zygote defective protein 9)

Phenotype: head bend angle variant
Any variation in the extent of the maximum flex of the most anterior portion of the animal compared to control animals.
Identifier: WBPhenotype:0002284
Parent terms: is a head movement variant
Child terms with annotated genes: head bend angle decreased (18); head bend angle increased (93)
